# PMC5417597-pone.0176679.s006.xlsx-Tumor MLL Vs AT1-Unnamed 1 KMT2A

Organism: Homo sapiens
Source: Enrichr library Rummagene transcription factors
Set type: gene sets mined from supplementary tables of open-access papers
Resource: https://rummagene.com/

Genes (1092):
ABCA1 ABCB4 ABCC1 ABCD2 ABCG1 ACE ACE2 ACKR2 ACOX1 ACP1 ACSL5 ACTB ACTL6A ACVR1 ACVRL1 ADA ADAM17 ADCY7 ADCYAP1 ADGRF5 ADIPOQ ADM ADORA1 ADORA2A ADORA2B
ADRA1A ADRA1D ADRB1 AEBP1 AGER AGO2 AGRN AGT AHR AKR1C1 AKR1C2 AKR1C3 AKR1C4 AKT1 AKT2 ALB ALDH1A2 ALDH2 ALOX15 ALOX15B ANGPT2 ANKRD17 ANXA1 ANXA7 APC
APOA1 APOE APP AQP1 AR ARHGAP21 ARHGDIG ARID2 ARNT2 ARRB1 ARRB2 ASXL1 ASXL2 ATF2 ATF3 ATF4 ATG7 ATP2A2 ATP7B ATP8A2 AURKB AXIN1 B2M B3GNT2 B4GALT1
BAG6 BARD1 BCL2L1 BCL3 BCL6 BCO1 BCOR BDNF BGN BID BIRC2 BIRC5 BMI1 BMP4 BMP6 BMP7 BMPER BMPR2 BMX BNIP3L BRCA1 BRD2 BRD8 BSCL2 BSG
BTK BTNL2 C1QA C1QTNF12 C3 C3AR1 C5 C5AR1 C6 C7 C9 CACNA1A CALCA CALR CAMP CAPN1 CASP1 CASP8 CAT CAV1 CBFB CBX4 CBX5 CBX7 CCAR1
CCL11 CCL13 CCL18 CCL2 CCL22 CCL3 CCL3L1 CCL3L3 CCL5 CCL8 CCN1 CCN2 CCN5 CCN6 CCND1 CCND3 CCNH CCNK CCR1 CCR2 CD14 CD180 CD2 CD200 CD24
CD28 CD300LD CD38 CD3E CD4 CD40 CD40LG CD44 CD47 CDC42 CDC73 CDCA7L CDH11 CDK12 CDK4 CDKN1A CDKN1B CDKN2A CDKN2B CEACAM1 CEACAM5 CEACAM6 CEACAM7 CEBPA CEBPB
CEBPD CFB CFH CHEK1 CHI3L1 CHRFAM7A CHRNA7 CHUK CIITA CIP2A CKS1B CKS2 CLDN7 CLEC11A CLOCK CMA1 CNR1 COCH COL2A1 COL4A3 COMMD3-BMI1 CR1 CR1L CREB1 CREBBP
CRHR1 CSF1 CSF2 CSF2RB CSF3 CSF3R CSH1 CSH2 CSHL1 CSK CSNK2A2 CST3 CST5 CTBP1 CTCF CTLA4 CTNNB1 CTR9 CTSB CTSC CTSE CTSL CTSS CTSV CTSZ
CUX1 CX3CR1 CXCL1 CXCL12 CXCL2 CXCL3 CXCL5 CXCL6 CXCR4 CYBB CYP1A1 CYP1A2 CYP2E1 CYP51A1 DACH1 DAG1 DCN DDR2 DES DGCR8 DICER1 DLL4 DMP1 DNASE2 DNMT3B
DOCK8 DPP4 DSP DTX1 DUSP1 DVL2 DYRK1A DYSF E2F1 E2F2 E2F3 E2F4 E2F6 E2F7 E2F8 EBF2 EBI3 EDN1 EDNRA EEF1A2 EFEMP2 EFNA1 EFNA2 EFNA3 EFNA4
EGF EGFR EGR1 EGR2 EGR3 EHF EIF2AK3 EIF2AK4 EIF3E EIF4E EIF4G1 ELANE ELAVL1 ELF1 ELF2 ELF3 ELF5 ELK1 ELN ELOVL5 ENG ENTPD1 EP300 EP400 EPAS1
EPHB1 EPHB4 EPO ERBB2 ERBB3 ERBB4 EREG ERG ERN1 ERO1A ESR1 ESR2 ETS1 ETS2 ETV5 EZH2 F2 F2R F2RL1 F3 F7 FA2H FABP4 FADD FAS
FBN1 FBXO32 FBXW7 FCGR1A FCGR1BP FCGR2A FES FGF1 FGF10 FGF16 FGF2 FGF21 FGF3 FGF8 FGFR2 FH FKBP4 FKBP5 FLI1 FLT3 FLT3LG FN1 FOLR1 FOS FOSL1
FOSL2 FOXD3 FOXG1 FOXL2 FOXM1 FOXO3 FOXP1 FOXP3 FUT8 FZD8 FZD9 G6PC3 GATA1 GATA2 GATA3 GDF2 GDF9 GFI1 GH1 GH2 GIP GJA1 GJC1 GLI1 GLI2
GLI3 GLIS2 GLRX GNA15 GNB1 GNB2 GNB3 GNE GNMT GNRH1 GPNMB GPX1 GRB2 GRN GZMB GZMH H1-6 HAND2 HBB HBD HBEGF HCK HDAC1 HDAC2 HDAC3
HDAC4 HDAC9 HDGF HGF HIC1 HIF1A HIRA HLX HMGA1 HMGB1 HMGN1 HMOX1 HNF1B HNF4A HNRNPA2B1 HNRNPK HOXA10 HOXA3 HOXA7 HOXA9 HOXB9 HOXC6 HOXC8 HOXD10 HOXD9
HRAS HRG HSD11B1 HSF1 HSP90AA1 HSP90AA4P HSP90B1 HSP90B2P HSPB8 HSPD1 HSPG2 HTT ICAM1 ID2 ID3 IDH1 IDO1 IFIH1 IFNA1 IFNA10 IFNA13 IFNA14 IFNA16 IFNA17 IFNA2
IFNA21 IFNA4 IFNA5 IFNA6 IFNA7 IFNA8 IFNAR1 IFNB1 IFNE IFNG IFNGR1 IFNK IFNL1 IFNL2 IFNL3 IFNLR1 IGF1 IGF2 IGF2BP1 IGFBP2 IKBKB IKBKE IKBKG IKZF1 IL10
IL10RA IL10RB IL11 IL11RA IL12B IL13 IL15 IL16 IL17A IL17D IL17F IL17RA IL18 IL1A IL1B IL1R1 IL1RN IL2 IL21 IL23A IL27 IL2RG IL3 IL33 IL33R
IL36B IL4 IL5 IL6 IL6R IL7 IL7R ILK INHA INHBB INSIG1 INSR IPMK IRAK4 IRF1 IRF4 IRF6 IRF8 IRS1 ITGA1 ITGA4 ITGAL ITGAV ITGB1 ITGB2
ITGB3 ITGB6 ITIH1 ITK JAG1 JAK1 JAK2 JUN JUNB KAT6A KCNE3 KDM1A KDM4C KDM5B KISS1R KIT KITLG KLF2 KLF4 KLF6 KLF9 KLK6 KMT2A KMT2D KNG1
KRAS KRT17 L1CAM LBP LCK LCN2 LDLR LECT2 LEO1 LEPR LGALS1 LGALS3 LGR4 LHX1 LIN9 LINC02210-CRHR1 LIPE LIPG LMNB1 LOX LPL LRP1 LRPAP1 LRRC8C LSS
LTBR LTF LUM LY6E LY75 LY75-CD302 LY86 LY96 MACROH2A1 MADD MAP2K1 MAP2K3 MAP2K5 MAP3K1 MAP3K5 MAP3K7 MAP3K8 MAPK1 MAPK14 MAPK3 MAPK7 MAPK8 MAPK9 MAPKAPK2 MARK2
MAVS MAX MBD1 MBD3 MBD4 MCAM MDK MED1 MED13 MED14 MEF2A MEFV MEN1 MEOX2 MET MFAP2 MGLL MIF MITF MKNK1 MMP13 MMP3 MMP7 MMP9 MN1
MNT MOG MRTFA MRTFB MSR1 MST1 MST1L MTA1 MTA3 MTF1 MTPN MUC1 MVP MXI1 MYBL2 MYCN MYCT1 MYD88 MYLIP MYOC MYOCD MYOD1 MYT1 NCF1 NCF1B
NCF1C NCF4 NCOA4 NCOR2 NCSTN NDRG1 NDST2 NEDD9 NELFB NEUROG1 NFAT5 NFATC1 NFATC2 NFATC4 NFE2L2 NFIB NFIX NFKB1 NFKB2 NFKBIA NFKBIB NFKBIE NFYB NFYC NGF
NGFR NKX2-1 NKX2-3 NKX3-1 NLRC4 NLRP12 NLRP3 NOD1 NOD2 NODAL NOG NOS2 NOS3 NOTCH1 NOTCH3 NOX4 NPC1 NPR1 NR1H2 NR3C1 NR3C2 NR4A1 NR4A2 NRAS NREP
NRIP1 NT5E NTRK2 NUCLEOLIN NUDT2 NUMB NUPR1 ODC1 OGA OLR1 OPRK1 ORAI1 OSCAR OSM OSTM1 OTX2 P2RX7 PADI2 PAK1 PALS1 PAPPA PARP1 PARP2 PARP9 PAX3
PAX7 PBRM1 PBX1 PDCD4 PDE5A PDGFB PDGFC PDLIM2 PENK PF4 PF4V1 PGF PGR PHLPP1 PIGR PIK3CA PIK3R1 PILRB PIM1 PIN1 PITX2 PKD1 PLA2G2D PLAG1 PLAT
PLAU PLAUR PLG PLK2 PLK4 PLP1 PML PON1 POR POU2F1 POU2F2 POU5F1 POU5F1B PPARA PPARG PPARGC1A PPBP PPIF PPIG PPP1R13L PPP2CA PPP2R2A PPT1 PRDM1 PRDX4
PRKAA1 PRKAA2 PRKCB PRKCD PRKD1 PRKD2 PRKG1 PRL PRMT2 PRNP PROC PSEN2 PSG1 PSG3 PSG4 PSG6 PSG7 PSG8 PSG9 PSIP1 PTEN PTGER1 PTGER2 PTGER4 PTGES
PTGS2 PTH PTH1R PTHLH PTP4A2 PTPN1 PTPN22 PTPRE PTPRJ PTX3 QRFP RABL6 RAC1 RAD21 RAF1 RALBP1 RANBP9 RARA RARRES2 RASGRF1 RASSF1 RASSF5 RB1 RBL1 RBL2
RBPJ RCE1 REL RELA RELB REN RET RETN RETNLB RFXANK RFXAP RGS10 RGS2 RHO RHOA RIPK2 RNF111 ROCK2 ROR1 ROR2 RPS6KB1 RPSA RPSA2 RRP1B RUNX1
RUNX2 RUNX3 S100A4 S100A6 S100A8 S100A9 S1PR2 S1PR3 SAA1 SAA2 SAMSN1 SASH1 SATB1 SATB2 SBDS SCAP SCARB1 SCUBE3 SCX SELE SELP SELPLG SEMA4D SEMA7A SERPINB7
SERPINC1 SERPIND1 SERPINF1 SERPINH1 SFRP1 SFTPA1 SFTPA2 SFTPD SH3BP2 SHC1 SHH SIGIRR SIM1 SIN3A SIN3B SIRT2 SIX5 SKI SLC39A8 SLIT2 SLPI SMAD1 SMAD2 SMAD3 SMAD4
SMAD5 SMAD7 SMARCA2 SMARCA4 SMARCB1 SMARCD3 SMARCE1 SMC3 SMO SMOC2 SMPD2 SMURF1 SNAI1 SNAI2 SNCA SNCG SND1 SOCS1 SOCS3 SOCS6 SOD1 SOX11 SOX17 SOX2 SOX3
SOX4 SOX7 SOX9 SP1 SP3 SP6 SPARC SPDEF SPHK2 SPI1 SPIB SPP1 SPRY1 SPRY2 SPTBN2 SQSTM1 SRC SREBF1 SREBF2 SRF STAR STAT1 STAT3 STAT4 STAT5A
STAT6 STING1 STK11 STK40 STRA6 SULF2 SUMO2 SUMO3 SWAP70 TAC1 TAF1 TAF10 TAF1L TAF4 TAF4B TAL1 TANK TAS1R3 TBK1 TBX2 TBX5 TBXT TCF3 TCF7 TCF7L1
TCF7L2 TEAD2 TEAD4 TENM1 TERF2IP TERT TET2 TF TFAP2A TFAP2C TFAP4 TFDP2 TFE3 TFEB TFF3 TFRC TGFA TGFB1 TGFB1I1 TGFB2 TGFB3 TGFBR1 TGFBR2 TGM2 THBD
THPO THRA THRB THY1 TICAM1 TIMP1 TIMP3 TIRAP TLE1 TLR2 TLR3 TLR4 TLR5 TLR7 TLR9 TMPO TMSB4X TNC TNF TNFAIP2 TNFRSF11A TNFRSF17 TNFRSF18 TNFRSF1A TNFRSF9
TNFSF11 TNFSF12 TNFSF12-TNFSF13 TNFSF14 TOB1 TP53 TP63 TP73 TPM3 TRAF2 TRAF3 TRAF3IP2 TRAF6 TREM1 TREM2 TRIB3 TRIM24 TRPS1 TRPV4 TSC2 TSC22D3 TSLP TWIST1 TWIST2 TXN2
TYRO3 TYROBP UBE3A UCN UCN2 UCP1 UGDH UPF2 USF1 USP7 VCAN VEGFA VGLL3 VHL VIM VIP VIPR1 VTN WNT1 WNT3A WNT5A WNT7A WSB1 WT1 WWTR1
XBP1 XDH XPO1 XRCC5 YAP1 YBX1 YES1 YY1 ZBED6 ZBTB16 ZC3H12A ZEB1 ZEB2 ZFP36 ZNF423 ZNF521 ZXDC

Study: PMC5417597
